microRNA set: GO0016529 sarcoplasmic reticulum
Species: Rattus norvegicus
Database: miEAA, miRWalk GO mature

microRNAs (4):
- rno-miR-26b-5p
- rno-miR-290
- rno-miR-328a-3p
- rno-miR-543-5p
